PICROTOXIN
Homo sapiens, Harmonizome dataset DGIdb Drug Targets 2026

Link: https://dgidb.org/results?searchType=drug&searchTerms=PICROTOXIN
Set type: drug
Association: protein-drug associations by data aggregation and curation
Measurement: association by data aggregation

Genes (23):
GABRR1, GLRA3, GLRA2, GABRA1, GLRB, GLRA1, GABRR3, GABRR2, GABRQ, GABRE, GABRG1, GABRD, GABRB3, GABRB1, GABRG2, GABRP, GABRB2, GABRG3, GABRA4, GABRA6, GABRA3, GABRA5, GABRA2
